Organism: Homo sapiens
Source: Harmonizome dataset HMDB Metabolites of Enzymes
Set type: metabolite
Association: protein-metabolite associations by manual literature curation
Measurement: association by literature curation

Genes (108):
DGAT2L6, DEF8, RASSF1, DGKD, PRKCA, PLCD3, ARHGAP45, UNC13C, CDS2, PCYT1A, AWAT2, MOGAT1, PNPLA4, MYO9B, PNLIPRP1, MOGAT3, PNPLA3, TRPC6, DGKI, PNLIPRP3, DGAT2, ROCK1, BRAF, LIPE, SLC27A1,
PLCH2, PRKCZ, PLPP1, ROCK2, PRKCE, PLPP3, CDS1, ARAF, CHPT1, PRKCH, KSR1, DGKG, RAPGEF2, PRKCG, GMIP, PLCD4, AKAP13, RASGRP4, PLCD1, DGKK, DGAT1, PNPLA2, DAGLB, VAV2, AGK,
GAL3ST1, CIT, MOGAT2, PRKD3, PLCG1, CDC42BPB, PLEKHM1, DAGLA, LPL, PLCB4, KSR2, PRKCI, TRPC3, AWAT1, PLCB2, PRKD1, LIPG, PGS1, PRKD2, PLCZ1, UNC13B, PLCH1, CEL, SGMS1, PRKCB,
PRKCD, STAC3, ARHGAP29, PNLIPRP2, ARHGEF28, ARHGEF2, PLCE1, DGKB, DGKH, LIPC, CDIPT, LIPF, TRPC7, DGKE, RASGRP1, PLEKHM3, PRKCQ, DGKQ, PITPNM1, SGMS2, PLCG2, UNC13A, PLPP2, DGKA, PLCB3,
CDC42BPG, RAF1, RASGRP2, CDC42BPA, PLCB1, PNLIP, TNS2, VAV3

Gene set: DG(22:1n9/0:0/20:4n3)
Link: http://www.hmdb.ca/metabolites/HMDB56263
